# glucosidase II complex

Organism: Arabidopsis thaliana
Source: Gene Ontology annotations
Aspect: cellular component
Evidence codes: IBA biological aspect of ancestor

A heterodimeric complex that catalyzes the trimming of glucose residues from N-linked core glycans on newly synthesized glycoproteins.

Genes annotated directly (2):
- AT2G42390 (kinase C substrate, heavy chain-like protein): part of, IBA
- PSL4 (calmodulin-binding protein): part of, IBA

Identifier: GO:0017177
Parent terms: is a endoplasmic reticulum protein-containing complex; is a glucosidase complex
